Gene set: Epidermolysis Bullosa
Species: Homo sapiens
Database: Enrichr library GeDiPNet 2023
Set type: genes associated with a disease
Resource: http://gedipnet.bicnirrh.res.in/

Genes (18):
- CD151 (CD151 molecule (Raph blood group))
- COL17A1 (collagen type XVII alpha 1 chain)
- COL2A1 (collagen type II alpha 1 chain)
- COL7A1 (collagen type VII alpha 1 chain)
- DSP (desmoplakin)
- EXPH5 (exophilin 5)
- GALK1 (galactokinase 1)
- ITGA6 (integrin subunit alpha 6)
- ITGB4 (integrin subunit beta 4)
- JUP (junction plakoglobin)
- KLHL24 (kelch like family member 24)
- KRT14 (keratin 14)
- KRT5 (keratin 5)
- LAMA3 (laminin subunit alpha 3)
- LAMB3 (laminin subunit beta 3)
- LAMC2 (laminin subunit gamma 2)
- MMP1 (matrix metallopeptidase 1)
- PLEC (plectin)
